OR51B2 (Homo sapiens): relations recorded in curated interaction databases

OR51B2 interacts with FEM1C (BioGRID) [PMID 33398168].